Set: clathrin-coated vesicle (GO:0030136)
Species: Caenorhabditis elegans
Database: WormEnrichr library Coexpression Predicted GO Cellular Component 2018
Set type: genes predicted for the term from their co-expression with genes already linked to it

Genes (144):
unc-79, ego-2, rde-1, vps-15, gop-1, tat-5, ten-1, top-3B, klp-19, tbc-8, K11H12.9, fzr-1, scc-2, twk-39, mpz-1, cbp-1, dkf-2, qui-1, trpp-9, B0198.3, npp-9, F25G6.9, fbxl-3, zfp-1, mca-3,
Y54E2A.4, syg-1, gld-4, egl-27, eel-1, pmr-1, trpp-8, ced-1, hpo-11, marc-6, set-16, mel-28, larp-1, aars-1, unc-73, vab-1, par-4, plx-1, pitr-1, dyn-1, clh-5, dgk-1, nmy-2, wrn-1, F46F11.1,
ret-1, taf-6.2, hda-4, unc-16, lfi-1, rme-8, clk-2, ama-1, zyg-9, let-711, zyg-8, lat-1, ppk-3, lin-13, rde-12, sdc-3, acly-2, piki-1, gei-17, unc-26, ptc-1, snrp-200, alkb-8, daf-4, daf-2,
pis-1, mgl-2, met-2, egl-4, vps-16, unc-18, xpd-1, unc-40, smg-1, unc-31, nsf-1, mrp-4, T05H10.1, apc-17, pad-1, lin-14, catp-6, F54B3.1, sax-7, tftc-1, phka-1, rme-2, jac-1, agef-1, zfh-2,
klp-4, uba-1, daf-5, rabx-5, depd-5, vps-35, skn-1, rrf-3, sel-5, let-765, cnt-1, ssl-1, tcer-1, unc-10, fln-1, ubxn-3, dcaf-1, sel-2, camt-1, egl-2, daf-8, unc-116, phkb-1, tra-2, rpm-1,
trk-1, itsn-1, F22G12.4, sma-9, cyld-1, nprt-1, nhl-2, psme-4, lin-41, cmtr-1, nxf-1, R06F6.8, sec-16A.1, uso-1, chc-1, hif-1, cand-1, zfr-1, cdc-48.1
